DDX5 (DEAD-box helicase 5)
Homo sapiens, ChIP-Atlas target genes

Method: ChIP-seq peaks within 1 kb of the transcription start site, averaged over public experiments; at most 1,000 genes are listed

Genes ranked by mean peak score (1000):
MTRNR2L2, RGPD2, RGPD1, MTRNR2L8, MTRNR2L9, TMSB4Y, ZNF438, ABCG8, ABCG5, PF4, NGF, EIF2D, RGL1, GPR85, BANF2, OR51I2, NDUFA10, AREL1, SPINK6, SH3KBP1, HNRNPAB, TFF3, N4BP1, GPM6A, PIK3R4,
KISS1, PSG11, WDR74, RBM19, OR4X2, MYLIP, CARHSP1, MAPK9, LTBP4, GNB5, PSMB2, POLDIP3, UGT2B4, RIOX2, NXF2B, NXF2, BLCAP, LGR6, H4C3, ANO6, CCT5, ATPSCKMT, UFSP2, TCF4, STAG2,
RBMS3, PLAA, OR11H2, IL2RA, KLK14, STX19, MKS1, FAM178B, FMR1NB, CD1A, STAR, LYPD4, RNF113B, CBLL2, MTRNR2L10, SNX16, MS4A8, E2F6, CABS1, MICB, ZMAT1, TRAF4, SYT17, MT1F, EBF1,
CHN2, BPGM, OGFOD2, SNRNP25, POLR3K, TRIM11, EMX2, RNF103, SMS, VSIG10L2, KRTAP5-8, SLC39A11, MUC12, BIVM-ERCC5, ODF2, ZNF197, DNASE1, CYSLTR2, SLC25A15, HLA-F, CERK, TFPI2, MX2, GAS2L3, ZC3H6,
PARP2, CIROZ, ADAM20, TEX38, SYTL2, DTNA, CYP4F2, ADAMTS18, PCYT1A, PSMD2, C12orf57, SLFN14, WEE1, TNN, HPS4, GP5, CELF4, ABCC10, OBSL1, INHA, GRWD1, SYNM, NELFCD, CCDC110, ZCCHC12,
TMEM275, STXBP1, RPAP3, PABPN1L, CHIT1, C8orf34, PRSS38, IQGAP1, HSP90AA1, THUMPD3, DPH3P1, TRIP12, RNF14, DIS3L2, TMEM220, SPDL1, SLC4A8, RORA, RBM12, PSG2, CPNE1, CCDC106, BNIP5, TMT1A, DYRK4,
MS4A12, GSR, DELE1, MKRN2OS, ZNF34, TRMO, GALM, ZNRF2, ZNF184, SDR39U1, RPA4, RNASEK, OR8S1, MRPS31, ARLN, MFSD8, SCML1, RNF183, ZNF623, RHOBTB2, TATDN3, NSL1, MSANTD3-TMEFF1, HAS3, TTC39B,
PAPOLB, MKKS, MAGIX, JAK2, BMPR1B, ARID5A, AHCYL1, ZMYM6, RGL3, ATG101, ZNF256, DNAI2, MGAT4A, CNOT6, NFKBID, SLC26A1, SIRPD, RWDD3, RNF212B, PRKAB2, PALM3, OR5M8, NDST2, MT3, MROH9,
GOLGA6L6, GLT6D1, GAS2, ETV2, CLBA1, CHD1L, CARNS1, FERMT3, HSD17B6, GP6, NME2, L3MBTL4, FOLR2, UBE3B, TMED8, TLCD4, RHOC, RBM3, RABGAP1L, PHGR1, PAPSS2, MAEL, LRAT, G2E3, EDIL3,
DNAJA4, DLG3, DACT2, ABR, DHX9, PYM1, DMRTB1, PRSS27, CLIC1, SNRPC, TTI2, GSG1L, CNTD1, TRIM10, SLC25A30, OR10V1, GNE, ZSWIM8, TTLL11, SST, SLC44A5, SETMAR, SAR1A, PCDHGA7, PAGE5,
OTUD3, MARCHF10, LRRC27, GORAB, FRMPD2, ELANE, CT45A1, CEP78, C5orf15, BEX3, ATP8A2, ASPA, ANLN, AASDH, RD3, PRMT9, HSPB9, ZDHHC17, ZNF585A, SLC27A4, HMGCL, TSTD1, NIPA2, G6PC3, SLC12A6,
HLCS, C1orf198, UPK3BL2, PNPT1, BICRAL, ZIC1, USP17L7, TMPRSS4, TLR9, THOC6, TAOK3, SYNRG, SERPINB7, PSMD6, NOD1, MAP7D3, JMJD7-PLA2G4B, JMJD7, IRF7, IMP4, IL1RAPL1, HINT2, HCFC1R1, DZIP1L, DIMT1,
DHRS7, CYP2B6, CELF2, VMA22, TRIOBP, MANBAL, MCMBP, SOX13, METTL25B, ISG20L2, CDKL5, SLC22A16, H4C4, SPOUT1, RPP40, MYADM, ZNF232, PRG3, PIN4, DCLRE1B, ZNF706, ZNF501, ZBTB4, YTHDC1, TM4SF18,
SPTBN4, SMYD3, SETBP1, SELE, RENBP, RASGRP3, NEGR1, MMD, KCNH2, HLA-DRA, GRAMD2B, GAS6, DEFB134, CEP57L1, AP2M1, AIPL1, ADAT2, ADAM19, CCDC43, NTMT1, KRTAP10-11, H2BC3, TINAGL1, NBPF9, LGALS3BP,
TRIM34, TP53TG5, THRSP, PAXBP1, C19orf18, FXYD4, ABL2, SMARCB1, H4C15, H4C14, FCHO1, CNN2, CLEC2L, ATP5F1B, ACYP2, NSMCE1, NFKBIZ, BNIP1, ZNF705EP, ZNF221, USP25, UBIAD1, TMEM102, TACC1, SLC16A12,
RPS4Y1, RFTN2, RBMXL3, PYCR3, PTDSS2, PSMA8, PDK2, NMNAT2, NANP, MND1, MEX3C, KRTAP19-3, JDP2, ITGA5, FAM107A, ELMO2, EDAR, CRYBB2, COMMD9, CEACAM7, CCNA1, CA4, BTC, ANKRD34C, ADAD1,
ACVR2A, ASZ1, ARHGEF10L, ANGEL2, SULT1A1, SMU1, DERL1, CEP20, ZSWIM7, TTC19, NPFF, IFT46, ABCA5, SLK, IL16, HEXD, CASC3, ENO2, SLC35D2, CTHRC1, CDKL2, PRSS21, NUP214, DGKA, ZNF160,
VPS52, PTX3, OR1L1, OR11L1, NTRK2, MED30, MARCHF2, LCA5, KLRD1, IRF6, IGF1R, FBXO9, FAM170A, ENKUR, DNAH17, DBNDD2, CRTAP, C6orf47, BCAP29, ADAM33, ACOD1, SOX5, SHC1, RAP1A, LOC102723623,
GOLGA6L22, SLC35G6, CEACAM19, ARF3, TXN2, SNX25, MTHFR, HRG, SACK1A, DUSP12, CYB5R3, SULT4A1, BNIPL, MTO1, TNFRSF10D, DCAF10, PPP5C, OR6C75, NIT2, ETNPPL, CST6, ADAM2, ZNF839, VRK2, TRMU,
CDC50B, TMEM225B, TMEM200A, TIE1, TGIF2LY, SSBP1, SRP14, SPATA31A6, SLCO2A1, RALYL, PPM1E, PPDPFL, NXPE1, NMD3, LRRC3B, LPAR4, LOC101928841, IQCF6, IL31RA, IDUA, GZMH, GJA8, GATA5, FBXO11, FAM171A2,
DVL2, COLGALT2, COL9A1, CMTR2, CHRM3, CHD4, CAPN9, AGT, ADPRHL1, PCSK1N, MAP3K19, EXOC6B, PRSS33, GPR160, MEIOSIN, FRMPD1, FBXO46, ZBTB35, SH3D19, POMC, GPR33, APTX, MBD3L1, FAM133B, CREM,
TTC28, RAD51B, PTX4, PLAC1, OR2A7, GTF2I, TNFRSF13B, STYX, PGM1, CNKSR1, SNX6, OTUD6A, EFR3B, MRPL21, MIIP, IGHMBP2, DNASE2, CD300LG, SPATA2, SENP7, RFC5, FKBP11, ADAP1, ZMYND11, XDH,
VTCN1, UTP20, UBE2C, TTLL10, TRIM64, TESC, SNX10, SLC25A45, SLC10A3, RASGEF1A, RAB6A, PPIL4, PCP4L1, P2RX3, NKX2-5, MARCHF8, KRT6C, HSPA1L, HSPA1A, HNRNPF, GML, GJB1, G6PC2, FMOD, FDXACB1,
DPP6, DMAC1, DICER1, DDX60L, CNKSR3, C1orf162, ANKRD2, ZNF83, ZNF567, PROS1, NTF4, DEFB107B, DEFB107A, ACTL10, SYTL3, DPH7, ZNF572, UGGT1, TRIB3, DAGLB, CENPM, VN1R5, IFT56, THAP8, SCN1B,
H2BC26, H2AC25, ATIC, TLK1, RAB7B, CCDC73, AQP3, TJP3, GPR142, ZNF510, WDR89, SPECC1L, SKIL, SH2D3C, RAD54L2, ZNF71, WNT5A, UCN, TYMS, TMEM45B, STEAP1B, SCG5, SCAND1, RPGRIP1L, RBPJL,
PWP2, PWP1, PRG4, PPOX, PLA2G4B, PDLIM5, PDGFRA, OR5AC2, OR51A7, OAZ3, NPL, NMI, MPHOSPH6, MAGEB16, LOC102724159, LCE1C, IFNA14, HPX, HLA-DQA2, CIMIP3, GUCA1A, GRIN3B, GNAT1, FTO, FRMD5,
EXOSC3, EVI2B, DDX39B, CYP3A43, CARNMT1, BRICD5, ALDH3A1, ADAMTS17, ACP3, AAR2, ZNF610, TRIM14, TPRKB, MKI67, LOC100132202, DLK2, CDK11A, CCDC90B, PARP9, ZNF728, ZNF417, RPS11, CD22, ACP6, ZNF669,
TRIM27, TMBIM1, TFF1, PRKDC, DNAJC5B, USP54, ST3GAL5, SQSTM1, R3HDM4, H4C11, GADD45GIP1, CRYGB, CHD8, WDR43, PLP2, DDX59, CYP4F11, CCDC107, SMIM33, SERPINF2, RPL26L1, NOC3L, TFCP2, TBC1D5, PABPN1,
P2RY8, HPRT1, CSN2, CLASRP, ZNF655, ZNF165, ZMAT3, WDR75, TTC7A, TIMM17B, TCOF1, TAGAP, TAFA4, TAF1L, TAAR5, SPART, SOCS2, SETD6, SCHIP1, RIN2, RBPJ, PTPRA, PRKCZ, PQBP1, PLAAT4,
PDE4D, PAQR6, OR5T1, OR1F12P, NTRK3, NOS1AP, NNMT, NFATC4, NBEAL1, MPDU1, MGST1, MCFD2, MAPK10, LTB4R, HEATR6, GTF2A2, GPANK1, GAS1, FUT4, EXOSC8, EVI2A, ENDOV, EGFLAM, DNAI3, DEFB110,
CYTL1, CREB1, CNGA1, BCL11A, ARAP3, ALG5, ACSF3, THG1L, ARHGAP39, TMA7, MOB1B, KLHL11, CCDC51, CBFB, TNFRSF10A, RFWD3, IQCM, BSPRY, THEM5, SRSF4, P3H2, NOL10, HBZ, ABLIM1, ABHD17A,
LCTL, ZBTB45, REPS2, REN, RC3H2, NRM, MBD3L2, KLK5, PACSIN1, GPR137, GMFB, FZD9, CCDC175, ALOX12B, ZNF497, TMCC2, MRPL35, LGALS8, CSRNP2, YOD1, SUPV3L1, RNASE11, PFKFB2, EMP3, ADGRE3,
ABCB5, ZNF311, ZACN, TMEM150A, TMEM144, SYNGR2, SSX4B, SSX4, SPRR4, SNAP47, SLITRK5, SLC8A3, SLC6A6, SLC5A1, SLC44A3, SLC36A4, SLC35C1, SHB, SGCA, SEC14L3, REL, QPCT, PSME3IP1, PRMT8, PRICKLE1,
PPID, PI3, PAX5, PARVB, P2RY11, OR1E2, NOX4, NOVA1, MYB, MGAT4C, KRT222, KLK13, KIDINS220, IQCJ-SCHIP1, IQCJ, IL1B, IL17C, GTPBP2, GNGT1, FKBPL, FGGY, ETFDH, ELFN1, EHD4, DMRTC1B,
DEFB121, DALRD3, CYP17A1, CYB561D1, CXCR6, CTR9, CT45A7, CT45A6, CT45A5, CPOX, CEP55, CCM2L, CCDC12, BEX4, BANP, ANGPT1, ADAM7, ABCC11, PEBP4, OR2G6, NR1H3, NOS1, LINGO3, LALBA, CTNS,
WDR82, TRMT10C, CSPP1, TICRR, SNAP23, RUFY1, RTF1, PRELID3A, GAGE8, GAGE2E, GAGE2D, GAGE13, DDHD2, YEATS4, P3R3URF-PIK3R3, P3R3URF, ERAS, S100A2, GNG10, FAM120C, CDKL1, APOE, TMED2, SIRT1, PTPN1,
PHTF1, LBHD2, ANKRD40, TAX1BP1, RAB3GAP1, NAT16, LRWD1, IL27RA, EMILIN1, EIF3M, APOL5, ALKBH4, SNX27, RPL29, PRPF3, PKD1L1, NFRKB, KGD4, FAM177A1, CEP295NL, ZNF549, XKR8, VOPP1, UCN3, TSPO2,
TPK1, TOMM6, TGM2, SYNPO2L, SYNJ2, SNRPN, NHERF1, SH2B2, SEPSECS, SDCBP2, S100A12, RLN2, RHOH, PTPRD, PSG4, PNMT, NSD2, NPBWR2, NOMO2, NLRP8, NDNF, NAPA, MYBPC1, MAP3K12, KCNMB3,
IL9, IFNA1, H4C7, GRPEL2, GPR87, GLT8D2, FOXP2, FGF14, FAM9A, TSLIG3A, FAM240C, DYNC1I1, CYP3A7-CYP3A51P, CYP3A7, CYB561, CTDSP2, CLNS1A, CD48, CCDC42, C6orf163, BTN3A1, BHLHA15, AUH, ATP6V1F, ATG5,
ARHGAP6, ANXA8L1, ADRM1, ADAMTSL2, ACSL1, WIPI2, SEMA4A, OSCP1, MRNIP, KIF18B, GSTA4, CCS, BAZ2A, SRGN, PARL, NBPF20, KHDC1L, GPSM2, ESPNL, NPHS1, SUN1, SNAPC5, GDF5, ANK2, ABRAXAS2
